Organism: Homo sapiens
Source: ChEA3 tissue library, upper GI
Content: genes co-expressed with the factor in samples of this tissue

Co-expressed genes (300):
SNX18P8, RP11-520B13.8, LY6G6D, RP11-809N8.5, MTCO2P11, BRIP1, LRRC20, RP11-42D20.1, C17orf107, RPS4XP21, CBX3P3, SAP25, RPL7P60, NCAPG2, ANKRD13D, AC020983.5, AL358852.1, EXT1, RP11-307O1.1, SPACDR, NUFIP1, RP11-296O14.2, PTPRU, PLSCR5, SLC25A5,
RP11-778D9.4, PCSK9, BST2, RP11-299L17.1, ZNF598, CSTF2, HOXC6, PLEKHG4, TRHDE, ZMYND12, LHCGR, TTLL7, DNM1P46, DPEP1, RP11-216N21.2, GOLGA1, AQP5, DCTN1, RHOJ, ZNF391, RPL10P15, UAP1L1, ACAT2, SPMAP2, BNC1,
CATSPERT, PRH1-PRR4, CSNK2A2, BMS1P11, RNF224, PRKD2, RBM18, ALOXE3, AIP, ARMC5, PLAGL2, SACK1H, CCDC71, OPN3, USP20, OAS3, MOGS, NPW, CTC-518B2.8, TRIP10, RPL10P5, CAPZB, AC112497.1, TKT, SMARCD2,
AC004951.5, DBNL, PDZD9, CAPN1, ZW10, TNS4, MTHFR, NECTIN1, UBE3B, LYPLA2, RPL7AP11, GNB2, VAV2, ARPC1A, COL17A1, NKX2-8, EPHA2, MTSS2, WNT7B, GALNT14, RHOD, SERPINB5, RP11-448G4.2, ESPL1, SNX18P7,
RP11-153I24.5, RPL36A-HNRNPH2, GPC1, SACK1G, THOC3, RP4-576H24.4, NACC1, TPD52L2, RXRA, ATP1A1, ANXA8, ZNF879, ITGB4, PADI3, MYBBP1A, GJA3, EIF4G1, WNT3A, AC005336.4, IFFO2, NUBPL, ALOX12B, ISG15, RANGAP1, FASN,
PKM, CD82, IRAK1, DLST, GEMIN8P4, MBTPS1, PKP3, BMS1P9, VDR, KRT5, GJB3, RPS6KA4, KRT9, SCD, SLC7A1, MYD88, UCN2, ATAD3A, PPDPF, OLFML2A, SFN, RP11-51L5.2, TBC1D2, CDH3, TGFA,
G6PD, MINK1, ULBP3, JUP, SURF6, KLK8, EGFR, PKP1, SOX15, PAPPA, KRT16P1, SPRED3, CABP4, MROH6, FERMT1, RP11-262H14.5, GABRE, ADGRF3, SLC39A1, AC069282.6, ITGA6, RP11-45M22.4, CCDC97, FAM53A, VAX2,
GOT2, RNPEP, ARHGAP23, RP11-274B21.4, FGF2, TIGD3, LAMA5, KLK6, CS, PAX7, LMNA, TSSK6, RP11-434D2.11, AJUBA, HK1, THAP4, RP11-424C20.2, FOXN1, PDIA3, AIFM1, SLC9A8, KRT74, MGARP, S100A3, KLK14,
MMP14, PPAN-P2RY11, IRX4, NEK2P4, KCNJ5-AS1, VASN, RP11-641D5.1, C1QL4, SLC7A8, RP11-146E13.5, ELAC2, MTX1LP, HOXC13, CCNB2, ALG1L6P, ALDOA, WNT10A, CCT3, SSTR5, RP11-458F8.1, UBQLN1, INHA, KIF20A, BNIP3P11, HSFX1,
EN1, HMX1, RHBDD2, DIAPH1, SLC9A3P2, EMX1, SUMF2, UBQLN4, RP11-989E6.13, POM121, SLC25A5P5, YWHAZP2, MCL1, TTLL12, MYOF, LAD1, HOXD11, MET, SLC16A1, EIF5A, DEFB126, ATP5F1B, POTEF, ZNF76, AARS1,
HOXD13, RCC2, RALB, HASPIN, ENTPD7, AC018641.7, TLX1, RP11-571M6.15, RP5-961K14.1, CDC25B, AC005077.14, DUOXA1, SLC3A2, PCNPP1, EYA2, KLRG2, HSPA5, CIMAP2, RP11-500M8.7, SPRR4, ARHGDIA, MDFI, TMC1, PRPS1P2, SEPTIN9,
RP11-203I2.2, XRCC6P2, CES2, GAPDH, ENTPD6, PLS3, PKDREJ, CAV2, RGS9BP, SEMA4B, PUS7, ALX4, BMS1P8, XRCC6, ATP2A2, PGAM1, B4GALT5, YWHAG, TRIM16L, RP11-565P22.6, GARS1, GTF2IP5, DHCR24, TEX19, RPL9P29

Transcription factor: SP6 (Sp6 transcription factor)
